GO term: viral translation
Species: Mus musculus
Database: Gene Ontology annotations
Description: A process by which viral mRNA is translated into viral protein, using the host cellular machinery.
Identifier: GO:0019081
Synonyms: viral protein anabolism; viral protein biosynthesis; viral protein biosynthetic process; viral protein formation; viral protein synthesis
Parent terms: is a viral process; part of viral gene expression
Child terms with annotated genes: IRES-dependent viral translational initiation (11); viral translational frameshifting (1); viral translational termination-reinitiation (5)
Aspect: biological process
Evidence codes: IDA direct assay

Genes annotated directly (1):
- Eif2ak4 (eukaryotic translation initiation factor 2 alpha kinase 4): involved in, IDA PMID:16601681

Further genes annotated to more specific terms (14):
Ptbp1, Csde1, Shfl, Eif3l, Denr, Eif3d, Mcts1, Eif2d, Ssb, Eif3a, Eif3f, Pcbp2, Eif3b, Eif3g
